Organism: Homo sapiens
Source: TFLink, small- and large-scale evidence

Targets (10):
CWC25 HAPLN2 HEBP2 LUZP1 NOL6 RPL36 SDC4 STAT6 STX4 WNT8A

Transcription factor: ZNF354C (zinc finger protein 354C)
